GO Biological Process 2026
Organism: Homo sapiens
Source: Enrichr
Each entry lists genes annotated to a Gene Ontology biological process.

Phylloquinone Catabolic Process (GO:0042376): CYP4F11, CYP4F12, CYP4F2, CYP4F3, CYP4F8
Pituitary Gland Development (GO:0021983): GLI2, HESX1, NR0B1, SALL1, SIX3, SOX2, SOX3
Placenta Blood Vessel Development (GO:0060674): APELA, HEY1, HEY2, ITGB8, PKD1, PKD2, RBPJ
Plasma Membrane Raft Assembly (GO:0044854): CAV1, CAV2, CAV3, EMP2, FLOT1, PACSIN2
Plasma Membrane Raft Organization (GO:0044857): ABCA7, CLN3, COLEC12, EMP2, FA2H, FLOT1
Pyrimidine Nucleobase Biosynthetic Process (GO:0019856): CAD, CTPS1, CTPS2, DHFR, DHODH, SHMT1, TYMS, UMPS
Platelet Activating Factor Catabolic Process (GO:0062234): PAFAH1B1, PAFAH1B2, PAFAH1B3, PLA2G10, PLA2G7
Platelet Degranulation (GO:0002576): ABCC4, LYN, PLEK, STXBP1, TPH1
Platelet-derived Growth Factor Receptor-Beta Signaling Pathway (GO:0035791): ABL1, CLASP2, LOX, PDGFRB, PTPN1
Plus-end-directed Organelle Transport Along Microtubule (GO:0072386): FYCO1, KIF13A, KIF3A, KIF3B, KIFAP3, MAPT
Plus-end-directed Vesicle Transport Along Microtubule (GO:0072383): FYCO1, KIF13A, KIF3A, KIF3B, KIFAP3
Podocyte Development (GO:0072015): IQGAP1, JAG1, MAGI2, MYO1E, NPHS1, NPHS2, PODXL
Pole Plasm Assembly (GO:0007315): PLD6, TDRD1, TDRD5, TDRD6, TDRD7, TDRKH
Poly(A)-dependent snoRNA 3'-End Processing (GO:0071051): EXOSC10, EXOSC2, EXOSC3, EXOSC4, EXOSC5, EXOSC6, PARN, TENT4B
Poly-N-acetyllactosamine Biosynthetic Process (GO:0030311): B3GNT2, B3GNT3, B3GNT4, B3GNT6, B3GNT8, B3GNT9, B4GAT1
Poly-N-acetyllactosamine Metabolic Process (GO:0030309): B3GNT2, B3GNT3, B3GNT4, B3GNT6, B3GNT8, B3GNT9, B4GAT1, GAL3ST3
Polyamine Biosynthetic Process (GO:0006596): AMD1, OAZ1, PAOX, SAT1, SAT2, SMOX, SMS, SRM
Polyamine Transport (GO:0015846): SLC18B1, SLC22A1, SLC22A2, SLC22A3, SLC47A1, TAF7
Polysaccharide Biosynthetic Process (GO:0000271): EXT1, EXT2, FUT3, FUT9, HAS1, HAS2, HAS3
Polysaccharide Metabolic Process (GO:0005976): CHST1, CHST7, EXT1, EXT2, FUT9, HAS1, HAS2, HAS3
Porphyrin-containing Compound Metabolic Process (GO:0006778): ABCB6, BDH2, FECH, HPX, PPOX, RSAD1, SLC46A1, UROD
Positive Regulation of Hepatocyte Proliferation (GO:2000347): HPN, MDK, PTN, RTN4, XBP1
Positive Regulation of ATP Biosynthetic Process (GO:2001171): ENO1, IL4, PID1, PINK1, PPARA, TMSB4X, TREM2, VCP
Positive Regulation of Arp2/3 Complex-Mediated Actin Nucleation (GO:2000601): ABI2, BRK1, CYFIP1, FCHSD2, NCKAP1, WASF1, WASF2, WASF3
Positive Regulation of CD4-positive, Alpha-Beta T Cell Proliferation (GO:2000563): CD55, CD81, LGALS9, TGFBR2, XCL1
Positive Regulation of CD8-positive, Alpha-Beta T Cell Activation (GO:2001187): CBFB, HLA-A, HLA-E, LILRB4, NCKAP1L, RUNX1, RUNX3, XCL1
Positive Regulation of CD8-positive, Alpha-Beta T Cell Differentiation (GO:0043378): CBFB, LILRB4, NCKAP1L, RUNX1, RUNX3
Translational Readthrough (GO:0006451): DIO2, EEFSEC, SARS1, SECISBP2, SELENOT, SEPSECS, TRNAU1AP
Positive Regulation of DNA Damage Checkpoint (GO:2000003): CCAR2, MAP3K20, TELO2, TTI1, TTI2
Regulation of Protein Depolymerization (GO:1901879): KIF21A, MAP1A, MAP1B, MAP1S, SH3BP1, SHISA5, SLN, WDR1
Positive Regulation of IRE1-mediated Unfolded Protein Response (GO:1903896): AGR2, BAK1, BAX, BBC3, BCL2L11, DAB2IP, PTPN1, TMEM33
Positive Regulation of JUN Kinase Activity (GO:0043507): MAP3K4, MAP3K7, SASH1, TAOK3, TLR6, TRAF2
Positive Regulation of MHC Class I Biosynthetic Process (GO:0045345): CIITA, HSPH1, IFNL1, NLRC5, NLRP12
Positive Regulation of NK T Cell Proliferation (GO:0051142): IL12A, IL12B, IL12RB1, IL12RB2, IL18, IL23A, IL23R, RASAL3
Alcohol Catabolic Process (GO:0046164): ADH4, AKR1D1, CYP27A1, CYP46A1, CYP7A1, SCARF1, SNX17
Positive Regulation of T Cell Differentiation in Thymus (GO:0033089): ADAM8, GLI2, IHH, SHH, TESPA1, VNN1
Positive Regulation of T-helper 1 Cell Cytokine Production (GO:2000556): IL18, IL18R1, IL1B, IL1R1, TBX21, XCL1
Positive Regulation of T-helper 17 Cell Lineage Commitment (GO:2000330): BRD2, BRD4, EP300, IL12B, IL12RB1, IL23A, IL23R, OPA1
Positive Regulation of T-helper 2 Cell Cytokine Production (GO:2000553): CD81, DENND1B, IL4, IL6, NLRP3, PRKCZ, RSAD2, XCL1
Positive Regulation of T-helper 2 Cell Differentiation (GO:0045630): CD86, IL18, NLRP3, PRKCZ, RARA, TNFSF4
